Organism: Homo sapiens
Source: LncTarD

Negatively regulated targets (1):
- CDC6 (cell division cycle 6): Primordial dwarfism, interact with protein, cell proliferation(-); PMID 34549701

Regulator (lncRNA or gene): 7SK (RNA component of 7SK nuclear ribonucleoprotein)
